Organism: Homo sapiens
Source: Probes & Drugs

Targets (4):
- PPO1: biochemical pActivity 5.85
- PPO2: biochemical pActivity 5.84
- PPO3: biochemical pActivity 5.85
- PPO4: biochemical pActivity 5.85

Compound: Seletinoid G
